# ADP metabolic process

Organism: Homo sapiens
Source: miEAA, miRPathDB GO Biological process mature

microRNAs (20):
- hsa-miR-27a-3p
- hsa-miR-96-5p
- hsa-miR-34a-5p
- hsa-miR-5681b
- hsa-miR-93-5p
- hsa-miR-125b-5p
- hsa-miR-1233-5p
- hsa-miR-518c-3p
- hsa-miR-3177-3p
- hsa-miR-34a-3p
- hsa-miR-141-3p
- hsa-miR-324-5p
- hsa-miR-199a-3p
- hsa-miR-106b-3p
- hsa-miR-200a-3p
- hsa-miR-22-3p
- hsa-miR-18a-3p
- hsa-let-7b-5p
- hsa-miR-615-3p
- hsa-miR-125a-5p
